Compound: Crizotinib
Species: Homo sapiens
Database: DSigDB
Evidence: text mining of abstracts

Genes named with it (21):
- ALK (ALK receptor tyrosine kinase): PMID 22655263, 22443113, 23499337, 24478318, 21047279, 23881038
- AURKB (aurora kinase B): PMID 23805942, 23201355, 24380695, 24354593, 24713129, 24574860
- CDT1 (chromatin licensing and DNA replication factor 1): PMID 24819116, 24266804, 24929890, 24427836, 24037730, 24037730
- COG3 (component of oligomeric golgi complex 3): PMID 22525302, 22321987, 23232172, 23819947, 24380695, 24633422
- DDR2 (discoidin domain receptor tyrosine kinase 2): PMID 22713522, 23576200, 24345493, 22215748, 21844131, 23769348
- EGF (epidermal growth factor): PMID 23472711, 24638075, 22553343, 24386407, 23507588, 23400546
- EGFR (epidermal growth factor receptor): PMID 21933749, 23788933, 23809060, 24703892, 24787965, 22932130
- EML4 (EMAP like 4): PMID 21767331, 20979469, 21156280, 22084642, 23785245, 21515061
- ERBB2 (erb-b2 receptor tyrosine kinase 2): PMID 22042947, 22525302, 25022069, 24518603, 23819947, 23507588
- HPD (4-hydroxyphenylpyruvate dioxygenase): PMID 22986231, 24362875, 21785682, 21178721, 24853389, 24616538
- HRAS (HRas proto-oncogene, GTPase): PMID 24695225, 22071784, 24300132, 24418728, 22887466, 22235099
- IL6 (interleukin 6): PMID 23992325, 22269210, 24885608, 24386407, 21428883
- INSR (insulin receptor): PMID 22564207, 24476492, 21504625, 23201355, 22215903
- MET (MET proto-oncogene, receptor tyrosine kinase): PMID 25055117, 24121490, 22536569, 22500682, 22042947, 22088989
- MYCN (MYCN proto-oncogene, bHLH transcription factor): PMID 22286764, 22588779, 24811913, 22789543, 21945349
- PIK3CD (phosphatidylinositol-4,5-bisphosphate 3-kinase catalytic subunit delta): PMID 22525302, 24192513, 23819947, 23911227, 23449277, 24354593
- RASGRF1 (Ras protein specific guanine nucleotide releasing factor 1): PMID 24722154, 21154129, 22683780, 24638075, 23453860, 22435662
- ROS1 (ROS proto-oncogene 1, receptor tyrosine kinase): PMID 22585869, 24875859, 24498900, 24345493, 25033171, 25058391
- SH3PXD2A (SH3 and PX domains 2A): PMID 23669222, 24859689, 22157554, 22153831, 25058391, 23741400
- STAT3 (signal transducer and activator of transcription 3): PMID 22235915, 24486291, 24486291, 23443800, 23104988, 22843788
- TFE3 (transcription factor binding to IGHM enhancer 3): PMID 21812414, 24140933, 24170771, 22241084, 23992325, 22050016
